Organism: Homo sapiens
Source: Harmonizome dataset Pathway Commons Protein-Protein Interactions
Set type: interacting protein
Association: protein-protein associations from low-throughput or high-throughput protein-protein interaction data
Measurement: association by data aggregation

Genes (2):
PUM2, UBC

Gene set: DAZ3
deleted in azoospermia 3. This gene is a member of the DAZ gene family and is a candidate for the human Y-chromosomal azoospermia factor (AZF). Its expression is restricted to premeiotic germ cells, particularly in spermatogonia. It encodes an RNA-binding protein that is important for spermatogenesis. Four copies of this gene are found on chromosome Y within palindromic duplications; one pair of genes is part of the P2 palindrome and the second pair is part of the P1 palindrome. Each gene contains a 2.4 kb repeat including a 72-bp exon, called the DAZ repeat; the number of DAZ repeats is variable and there are several variations in the sequence of the DAZ repeat. Each copy of the gene also contains a 10.8 kb region that may be amplified; this region includes five exons that encode an RNA recognition motif (RRM) domain. This gene contains one copy of the 10.8 kb repeat. [provided by RefSeq, Jul 2008] (NCBI Entrez Gene Database, 57054)
Link: http://www.ncbi.nlm.nih.gov/gene/57054
